super elongation complex
Sus scrofa, Gene Ontology annotations

A transcription elongation factor complex that increases the overall rate of RNA polymerase II transcription elongation by suppressing transient polymerase pausing. At minimum, the complex contains a transcription factor of the ELL family, an EAF protein, and an AFF family protein or distant relative and most likely also P-TEFb and AF9 or ENL. The complex is conserved from yeast to humans. In Schizosaccharomyces pombe it contains Ell1, Eaf1, and Ebp1, but it is absent from S. cerevisiae.

Identifier: GO:0032783
Parent terms: is a transcription elongation factor complex
Aspect: cellular component
Evidence codes: IBA biological aspect of ancestor; IEA electronic annotation

Genes annotated directly (3):
- AFF4 (ALF transcription elongation factor 4): part of, IBA
- EAF1 (ELL associated factor 1): part of, IEA
- EAF2 (ELL associated factor 2): part of, IEA
